GO term: molybdopterin synthase activity
Species: Sus scrofa
Database: Gene Ontology annotations
Description: Catalysis of the conversion of precursor Z to molybdopterin, the final step in molybdopterin biosynthesis.
Identifier: GO:0030366
Parent terms: is a sulfurtransferase activity
Aspect: molecular function
Evidence codes: IEA electronic annotation

Genes annotated directly (1):
- MOCS2 (molybdenum cofactor synthesis 2): enables, IEA
